# RNA polymerase II transcription initiation pathway

Organism: Homo sapiens
Source: Rat Genome Database Pathway Ontology annotations
Evidence codes: TAS traceable author statement

RNA polymerase II and a set of general and specific transcription factors assemble as a large pre-initiation complex which undergoes a series of transformations before transcription proceeds. Promoter recognition and subsequent initiation of transcription are dependent upon the presence of these transcription factors. Activators and repressors impact upon transcription at these early stages.

Genes annotated directly (58):
- ATXN7 (ataxin 7): TAS PMID:22426530
- ATXN7L3 (ataxin 7 like 3): TAS PMID:22426530
- CCNH (cyclin H): TAS PMID:21592869
- CDK7 (cyclin dependent kinase 7): TAS PMID:21592869
- DR1 (down-regulator of transcription 1): TAS PMID:22426530
- ENY2 (ENY2 transcription and export complex 2 subunit): TAS PMID:22426530
- ERCC2 (ERCC excision repair 2, TFIIH core complex helicase subunit): TAS PMID:21592869
- ERCC3 (ERCC excision repair 3, TFIIH core complex helicase subunit): TAS PMID:21592869
- ERCC5 (ERCC excision repair 5, endonuclease): TAS PMID:21592869
- GTF2A1 (general transcription factor IIA subunit 1): TAS PMID:24120742
- GTF2A2 (general transcription factor IIA subunit 2): TAS PMID:24120742
- GTF2B (general transcription factor IIB): TAS PMID:24120742
- GTF2E1 (general transcription factor IIE subunit 1): TAS PMID:24120742
- GTF2E2 (general transcription factor IIE subunit 2): TAS PMID:24120742
- GTF2F1 (general transcription factor IIF subunit 1): TAS PMID:24120742
- GTF2F2 (general transcription factor IIF subunit 2): TAS PMID:24120742
- GTF2H1 (general transcription factor IIH subunit 1): TAS PMID:21592869
- GTF2H2 (general transcription factor IIH subunit 2): TAS PMID:21592869
- GTF2H3 (general transcription factor IIH subunit 3): TAS PMID:21592869
- GTF2H4 (general transcription factor IIH subunit 4): TAS PMID:21592869
- GTF2H5 (general transcription factor IIH subunit 5): TAS PMID:21592869
- HCFC2 (host cell factor C2): TAS PMID:22426530
- KAT14 (lysine acetyltransferase 14): TAS PMID:22426530
- KAT2A (lysine acetyltransferase 2A): TAS PMID:22426530
- KAT2B (lysine acetyltransferase 2B): TAS PMID:22426530
- MBIP (MAP3K12 binding inhibitory protein 1): TAS PMID:22426530
- MNAT1 (MNAT1 component of CDK activating kinase): TAS PMID:21592869
- POLE3 (DNA polymerase epsilon 3, accessory subunit): TAS PMID:22426530
- SGF29 (SAGA complex associated factor 29): TAS PMID:22426530
- SUPT20H (SPT20 homolog, SAGA complex component): TAS PMID:22426530
- SUPT3H (SPT3 homolog, SAGA and STAGA complex component): TAS PMID:22426530
- SUPT7L (SPT7 like, STAGA complex subunit gamma): TAS PMID:22426530
- TADA1 (transcriptional adaptor 1): TAS PMID:22426530
- TADA2A (transcriptional adaptor 2A): TAS PMID:22426530
- TADA2B (transcriptional adaptor 2B): TAS PMID:22426530
- TADA3 (transcriptional adaptor 3): TAS PMID:22426530
- TAF1 (TATA-box binding protein associated factor 1): TAS PMID:23146842
- TAF10 (TATA-box binding protein associated factor 10): TAS PMID:22426530; TAS PMID:23146842
- TAF11 (TATA-box binding protein associated factor 11): TAS PMID:23146842
- TAF12 (TATA-box binding protein associated factor 12): TAS PMID:22426530; TAS PMID:23146842
- TAF13 (TATA-box binding protein associated factor 13): TAS PMID:23146842
- TAF15 (TATA-box binding protein associated factor 15): TAS PMID:23146842
- TAF2 (TATA-box binding protein associated factor 2): TAS PMID:23146842
- TAF3 (TATA-box binding protein associated factor 3): TAS PMID:23146842
- TAF4 (TATA-box binding protein associated factor 4): TAS PMID:23146842
- TAF5 (TATA-box binding protein associated factor 5): TAS PMID:23146842
- TAF5L (TATA-box binding protein associated factor 5 like): TAS PMID:22426530
- TAF6 (TATA-box binding protein associated factor 6): TAS PMID:23146842
- TAF6L (TATA-box binding protein associated factor 6 like): TAS PMID:22426530
- TAF7 (TATA-box binding protein associated factor 7): TAS PMID:23146842
- TAF8 (TATA-box binding protein associated factor 8): TAS PMID:23146842
- TAF9 (TATA-box binding protein associated factor 9): TAS PMID:22426530; TAS PMID:23146842
- TBP (TATA-box binding protein): TAS PMID:23146842; TAS PMID:24120742
- TRRAP (transformation/transcription domain associated protein): TAS PMID:22426530
- USP22 (ubiquitin specific peptidase 22): TAS PMID:22426530
- WDR5 (WD repeat domain 5): TAS PMID:22426530
- YEATS2 (YEATS domain containing 2): TAS PMID:22426530
- ZZZ3 (zinc finger ZZ-type containing 3): TAS PMID:22426530

Identifier: PW:0001274
Parent terms: part of RNA polymerase II transcription pathway
